Organism: Homo sapiens
Source: Enrichr library lncHUB lncRNA Co-Expression
Set type: genes whose expression correlates most with the named gene across public RNA-seq samples
Resource: https://amp.pharm.mssm.edu/lnchub/

Genes (100):
PCDHGA12 PCDHGA4 RNF180 SCHIP1 WSCD1 KLHDC8A PTPRZ1 TMT1B RGS6 ZDHHC15 PLA2G5 SLC1A3 SNX3 PCDHGA5 NLGN4X GNA12 YWHAE ADORA3 NR2E1 FJX1 PCDHGB4 PCDHGA7 TTYH1 SEPTIN7 PCDHGA2
SPATA6 LRRN3 DPYSL5 GDF1 TRIM9 CNR1 BAALC MIR9-1HG PCDHGA8 TUBA1A CERS1 DPF3 SEC61G PCDHGB2 TUBB2A PCDHGB1 FEZ1 KLHL4 TUBB2B C2orf80 ATP1B2 TPST1 EPCIP DBI UBE2D4
MAGED4 PON2 HEPACAM CDK2AP1 JAM2 NIPSNAP2 PSRC1 GAP43 PCDHGB3 ZIC1 FOXG1 MLC1 CHST10 IQCJ-SCHIP1 NLGN3 ILDR2 CCDC182 HEPN1 IGDCC4 ZIC4 CLIP2 TMIGD3 CNN3 GPR101 GFAP
PTN SMARCD3 FAM131B ELMOD1 NDP MAGED4B RFX4 SCRG1 CORO2B KCNIP1 CHI3L1 MT3 DENND2A PCDHGA9 DMRTA2 AGPAT5 NES DBX2 ITGA7 PCDHGC5 POU3F2 SPOCD1 SRI KCNF1 PCDHGA6

Gene set: LINC02032
